neuronal ceroid lipofuscinosis 10
Mus musculus, Rat Genome Database disease ontology annotations

A neuronal ceroid lipofuscinosis that has material basis in homozygous or compound heterozygous mutation in the CTSD gene on chromosome 11p15.

Identifier: DOID:0110725
Synonyms: cathepsin D deficiency; Ceroid Lipofuscinosis, Neuronal, Cathepsin D-Deficient; CLN10; congenital neuronal ceroid lipofuscinosis; CTSD-RELATED DISORDER; neuronal ceroid lipofuscinosis due to cathepsin D deficiency
Parent terms: is a autosomal recessive disease; is a neuronal ceroid lipofuscinosis
Evidence codes: IAGP association of genotype and phenotype; ISO sequence orthology

Genes annotated directly (1):
- Ctsd (cathepsin D): IAGP from MouseDO; ISO from CTD; ISO from OMIM; 1 more
